Organism: Homo sapiens
Source: miEAA, GO Annotations indirect mature

microRNAs (1):
- hsa-miR-320a-3p

microRNA set: NADPH oxidation (GO:0070995)
